# Phlebitis and thrombophlebitis

Organism: Homo sapiens
Source: Enrichr library PheWeb 2019
Set type: genes mapped to variants associated with a trait
Resource: http://pheweb.sph.umich.edu/

Genes (19):
PALM2AKAP2, STMN2, PDZD2, KCNK9, KHDRBS3, CTD-3105H18.18, TMPRSS15, TPRG1, SCN10A, ACACA, CADM2, SULT1E1, SOX5, MCPH1, PODXL2, AL033381.1, PHGDH, MRAS, FARSB
